Organism: Homo sapiens
Source: Enrichr library Rummagene signatures
Set type: gene sets mined from supplementary tables of open-access papers
Resource: https://rummagene.com/

Labelled down (70):
- ABI3 (ABI family member 3)
- ABLIM3 (actin binding LIM protein family member 3)
- AMIGO1 (adhesion molecule with Ig like domain 1)
- AMPD3 (adenosine monophosphate deaminase 3)
- BAHD1 (bromo adjacent homology domain containing 1)
- BEND3 (BEN domain containing 3)
- BHLHE40 (basic helix-loop-helix family member e40)
- BMP7 (bone morphogenetic protein 7)
- CASKIN2 (CASK interacting protein 2)
- CLIP4 (CAP-Gly domain containing linker protein family member 4)
- CNNM1 (cyclin and CBS domain divalent metal cation transport mediator 1)
- CPLX3 (complexin 3)
- DDX18 (DEAD-box helicase 18)
- DDX51 (DEAD-box helicase 51)
- DLG5 (discs large MAGUK scaffold protein 5)
- DRD4 (dopamine receptor D4)
- ECE2 (endothelin converting enzyme 2)
- EPHB4 (EPH receptor B4)
- FAM174B (family with sequence similarity 174 member B)
- GDF15 (growth differentiation factor 15)
- GLT1D1 (glycosyltransferase 1 domain containing 1)
- GNE (glucosamine (UDP-N-acetyl)-2-epimerase/N-acetylmannosamine kinase)
- GPR27 (G protein-coupled receptor 27)
- HKDC1 (hexokinase domain containing 1)
- IL17D (interleukin 17D)
- IRF2BPL (interferon regulatory factor 2 binding protein like)
- JAG2 (jagged canonical Notch ligand 2)
- KBTBD11 (kelch repeat and BTB domain containing 11)
- KCTD15 (potassium channel tetramerization domain containing 15)
- KLHL42 (kelch like family member 42)
- LPAR2 (lysophosphatidic acid receptor 2)
- LRATD2 (LRAT domain containing 2)
- LRFN4 (leucine rich repeat and fibronectin type III domain containing 4)
- LRP3 (LDL receptor related protein 3)
- MANEAL (mannosidase endo-alpha like)
- MTSS2 (MTSS I-BAR domain containing 2)
- MVB12B (multivesicular body subunit 12B)
- NALF2 (NALCN channel auxiliary factor 2)
- NR2C2AP (nuclear receptor 2C2 associated protein)
- OSBP2 (oxysterol binding protein 2)
- OSR2 (odd-skipped related transciption factor 2)
- PCOLCE2 (procollagen C-endopeptidase enhancer 2)
- PELP1 (proline, glutamate and leucine rich protein 1)
- PER3 (period circadian regulator 3)
- PEX12 (peroxisomal biogenesis factor 12)
- PIEZO1 (piezo type mechanosensitive ion channel component 1 (Er blood group))
- PIGW (phosphatidylinositol glycan anchor biosynthesis class W)
- PPARGC1B (PPARG coactivator 1 beta)
- PPP2R2D (protein phosphatase 2 regulatory subunit Bdelta)
- PPRC1 (PPARG related coactivator 1)
- PROK2 (prokineticin 2)
- PRR7 (proline rich 7, synaptic)
- RAI1 (retinoic acid induced 1)
- RFTN1 (raftlin, lipid raft linker 1)
- RGS19 (regulator of G protein signaling 19)
- SH2D5 (SH2 domain containing 5)
- SLC25A22 (solute carrier family 25 member 22)
- SLC29A2 (solute carrier family 29 member 2)
- SLC35C1 (solute carrier family 35 member C1)
- SLC43A1 (solute carrier family 43 member 1)
- SLC6A9 (solute carrier family 6 member 9)
- SMCO4 (single-pass membrane protein with coiled-coil domains 4)
- TBKBP1 (TBK1 binding protein 1)
- TEAD3 (TEA domain transcription factor 3)
- TFAP4 (transcription factor AP-4)
- USP2 (ubiquitin specific peptidase 2)
- UTP25 (UTP25 small subunit processome component)
- XYLT2 (xylosyltransferase 2)
- ZCCHC3 (zinc finger CCHC-type containing 3)
- ZDHHC23 (zDHHC palmitoyltransferase 23)

Gene set: PMC5966365-41388 2018 135 MOESM10 ESM.xls-MB002 JQ1PHA Down X GTML JQ1PHA-Genes Downregulated In MB002-JQ1 Milciclib-6h GTML-JQ1 Milciclib-6h GTML-DOX-6h
Study: PMC5966365
